WAY-249486
Homo sapiens, Probes & Drugs

Targets (4):
- HDAC6 (histone deacetylase 6): biochemical pActivity 4.89
- HDAC1 (histone deacetylase 1): biochemical pActivity 4.08
- HDAC2 (histone deacetylase 2): biochemical pActivity 4.17
- HDAC3 (histone deacetylase 3): biochemical pActivity 4.06
